# PMC3145766-pone.0022856.s007.xlsx-Down-reg-overrep-bp-BINGO-Unnamed 59

Organism: Homo sapiens
Source: Enrichr library Rummagene signatures
Set type: gene sets mined from supplementary tables of open-access papers
Resource: https://rummagene.com/

Labelled down (12):
- HSPE1 (heat shock protein family E (Hsp10) member 1)
- PARP4 (poly(ADP-ribose) polymerase family member 4)
- RHBDF2 (rhomboid 5 homolog 2)
- ENO3 (enolase 3)
- AHCY (adenosylhomocysteinase)
- PTTG1 (PTTG1 regulator of sister chromatid separation, securin)
- PTTG3P (pituitary tumor-transforming 3, pseudogene)
- PTTG2 (pituitary tumor-transforming 2)
- GTF3C6 (general transcription factor IIIC subunit 6)
- VRK1 (VRK serine/threonine kinase 1)
- WDR62 (WD repeat domain 62)
- BRIX1 (biogenesis of ribosomes BRX1)

Study: PMC3145766
